regulation of cell communication by electrical coupling involved in cardiac conduction
Homo sapiens, miEAA, miRPathDB GO Biological process mature

microRNAs (6):
hsa-let-7c-3p, hsa-miR-3148, hsa-miR-7-5p, hsa-miR-1-3p, hsa-miR-199a-5p, hsa-miR-196b-5p
